Organism: Macaca mulatta
Source: Gene Ontology annotations
Aspect: biological process
Evidence codes: IEA electronic annotation

Genes annotated directly (3):
- NFKB1 (nuclear factor kappa B subunit 1): involved in, IEA
- RELA (RELA proto-oncogene, NF-kB subunit): involved in, IEA
- HRAS (HRas proto-oncogene, GTPase): involved in, IEA

Further genes annotated to more specific terms (51):
AR, ATOH8, BMP2, BMP4, BMPR1A, EGFR, EGR1, ETS1, FOS, FOSL1, FOXO3, GATA2, GATA3, GATA4, GNL3, HIF1A, IL10, IL6, JUN, KLF4, LIN28B, MRTFA, MRTFB, MYB, MYC,
MYOCD, NGFR, NOTCH2, NOTCH3, NR3C1, PAX6, PDGFB, PNPT1, PRL, SMAD1, SMAD3, SMAD6, SMARCA4, SPI1, SREBF1, SREBF2, SRF, STAT3, TEAD1, TERT, TGFB1, TGFB2, TP53, WT1, ZC3H12A,
ZSWIM8

GO term: positive regulation of miRNA metabolic process
Any process that activates or increases the frequency, rate or extent of miRNA metabolic process.
Identifier: GO:2000630
Synonyms: positive regulation of microRNA metabolic process
Parent terms: is a positive regulation of RNA metabolic process; is a regulation of miRNA metabolic process
Regulates: positively regulates miRNA metabolic process
Child terms with annotated genes: positive regulation of miRNA transcription (48); positive regulation of miRNA catabolic process (4)
